Set: GOBP_CELLULAR_RESPONSE_TO_TYPE_II_INTERFERON
Species: Homo sapiens
Database: MSigDB 2026.2.Hs, GO biological process
Description: cellular response to type II interferon
Exact source: GO:0071346

Members (71):
- IFNGR1 (interferon gamma receptor 1)
- HLA-DPA1 (major histocompatibility complex, class II, DP alpha 1)
- ADAMTS13 (ADAM metallopeptidase with thrombospondin type 1 motif 13)
- IRGM (immunity related GTPase M)
- JAK1 (Janus kinase 1)
- EPRS1 (glutamyl-prolyl-tRNA synthetase 1)
- NR1H2 (nuclear receptor subfamily 1 group H member 2)
- GBP7 (guanylate binding protein 7)
- CCL5 (C-C motif chemokine ligand 5)
- HCK (HCK proto-oncogene, Src family tyrosine kinase)
- SLC26A6 (solute carrier family 26 member 6)
- SIRPA (signal regulatory protein alpha)
- FASLG (Fas ligand)
- PPARG (peroxisome proliferator activated receptor gamma)
- STAT1 (signal transducer and activator of transcription 1)
- GBP6 (guanylate binding protein family member 6)
- SP100 (SP100 nuclear body protein)
- CAMK2A (calcium/calmodulin dependent protein kinase II alpha)
- PTPN2 (protein tyrosine phosphatase non-receptor type 2)
- IFNG (interferon gamma)
- CD58 (CD58 molecule)
- TLR4 (toll like receptor 4)
- CCL3 (C-C motif chemokine ligand 3)
- CDC37 (cell division cycle 37, HSP90 cochaperone)
- WNT5A (Wnt family member 5A)
- ARG1 (arginase 1)
- TLR2 (toll like receptor 2)
- RAF1 (Raf-1 proto-oncogene, serine/threonine kinase)
- PIM1 (Pim-1 proto-oncogene, serine/threonine kinase)
- CRIPTO (cripto, EGF-CFC family member)
- TXK (TXK tyrosine kinase)
- DAPK1 (death associated protein kinase 1)
- CIITA (class II major histocompatibility complex transactivator)
- DAPK3 (death associated protein kinase 3)
- PARP14 (poly(ADP-ribose) polymerase family member 14)
- AQP4 (aquaporin 4)
- GBP2 (guanylate binding protein 2)
- CASP1 (caspase 1)
- IRF1 (interferon regulatory factor 1)
- TP53 (tumor protein p53)
- GBP4 (guanylate binding protein 4)
- PDE12 (phosphodiesterase 12)
- GBP1 (guanylate binding protein 1)
- TYK2 (tyrosine kinase 2)
- FCAR (Fc alpha receptor)
- PARP9 (poly(ADP-ribose) polymerase family member 9)
- AIF1 (allograft inflammatory factor 1)
- EDN1 (endothelin 1)
- TNF (tumor necrosis factor)
- IRF8 (interferon regulatory factor 8)
- CD47 (CD47 molecule)
- CALM1 (calmodulin 1)
- GAPDH (glyceraldehyde-3-phosphate dehydrogenase)
- DNAJA3 (DnaJ heat shock protein family (Hsp40) member A3)
- IFNGR2 (interferon gamma receptor 2)
- GBP3 (guanylate binding protein 3)
- LGALS9 (galectin 9)
- CD200 (CD200 molecule)
- CLDN1 (claudin 1)
- NR1H3 (nuclear receptor subfamily 1 group H member 3)
- ACOD1 (aconitate decarboxylase 1)
- SYNCRIP (synaptotagmin binding cytoplasmic RNA interacting protein)
- GBP5 (guanylate binding protein 5)
- RPL13A (ribosomal protein L13a)
- CCL2 (C-C motif chemokine ligand 2)
- JAK2 (Janus kinase 2)
- ASS1 (argininosuccinate synthase 1)
- IL12RB1 (interleukin 12 receptor subunit beta 1)
- OTOP1 (otopetrin 1)
- NLRC5 (NLR family CARD domain containing 5)
- RPS6KB1 (ribosomal protein S6 kinase B1)
